Cgs 15943
Homo sapiens, DSigDB

Evidence: ChEMBL activity

Targets (6):
- CYP1A2 (cytochrome P450 family 1 subfamily A member 2): AC50 63.1 nM
- MTOR (mechanistic target of rapamycin kinase): Potency 5847.9 nM
- DRD1 (dopamine receptor D1): Potency 1299.5 nM
- EHMT2 (euchromatic histone lysine methyltransferase 2): Potency 2511.9 nM
- HIF1A (hypoxia inducible factor 1 subunit alpha): Potency 5011.9 nM
- MPHOSPH8 (M-phase phosphoprotein 8): Potency 50118.7 nM
